microRNA: rno-miR-195
Species: Rattus norvegicus
Database: miRecords validated targets

Validated targets (1):
- Arl2 (ARF like GTPase 2): PMID 20007690
